Curated Gene Ontology annotations of one organism
Evidence codes: ISS sequence or structural similarity

nucleus (cellular component, GO:0005634)
- PCNA (DNA sliding clamp PCNA): located in, ISS

Organism: Populus nigra
